mRNA (cytidine-5-)-methyltransferase activity
Bos taurus, Gene Ontology annotations

Catalysis of the reaction: a cytidine in mRNA + S-adenosyl-L-methionine = a 5-methylcytidine in mRNA + H+ + S-adenosyl-L-homocysteine.

Identifier: GO:0062152
Synonyms: mRNA (cytosine-5-)-methyltransferase activity
Parent terms: is a mRNA methyltransferase activity
Aspect: molecular function
Evidence codes: IBA biological aspect of ancestor; IEA electronic annotation; ISS sequence or structural similarity

Genes annotated directly (2):
- NSUN2 (NOP2/Sun RNA methyltransferase 2): enables, IEA
- NSUN4 (NOP2/Sun RNA methyltransferase 4): enables, ISS; IBA; IEA
